# GOBP_PROTEIN_LOCALIZATION_TO_GOLGI_APPARATUS

Organism: Homo sapiens
Source: MSigDB 2026.2.Hs, GO biological process

protein localization to Golgi apparatus

Members (29):
ARF1, ARFRP1, ARL1, ARL5A, ARL5B, ARL5C, BICD2, COG7, CSNK1D, GAK, GBP5, GCC2, GOLPH3, IFT20, LACRT, OBSL1, OPTN, PACS1, PAQR3, RAB33B, RAB41, RAB6A, RAB6B, RAB6C, RAB6D,
RIPOR1, SORL1, SYS1, TMED10

Exact source: GO:0034067
